protein K27-linked deubiquitination
Rattus norvegicus, Gene Ontology annotations

A protein deubiquitination process in which a K27-linked ubiquitin chain, i.e. a polymer of ubiquitin formed by linkages between lysine residues at position 27 of the ubiquitin monomers, is removed from a protein.

Identifier: GO:1990167
Parent terms: is a protein deubiquitination
Aspect: biological process
Evidence codes: IEA electronic annotation; ISO sequence orthology; ISS sequence or structural similarity

Genes annotated directly (4):
- Otud3 (OTU deubiquitinase 3): acts upstream of or within, ISO
- Otud6a (OTU deubiquitinase 6A): involved in, IEA; ISO
- Usp15 (ubiquitin specific peptidase 15): involved in, ISS; ISO
- Yod1 (YOD1 deubiquitinase): involved in, ISS; ISO
